inflammatory response to wounding
Gallus gallus, Gene Ontology annotations

The immediate defensive reaction by vertebrate tissue to injury caused by chemical or physical agents.

Identifier: GO:0090594
Parent terms: is a inflammatory response; is a response to wounding
Child terms with annotated genes: wound healing involved in inflammatory response (3)
Aspect: biological process
Evidence codes: IEA electronic annotation

Genes annotated directly (2):
- NFKBIZ (NFKB inhibitor zeta): involved in, IEA
- TLR3 (toll like receptor 3): involved in, IEA

Further genes annotated to more specific terms (3):
HIF1A HMOX1 TLR4
